# [Ni-Fe] hydrogenase complex

Organism: Homo sapiens
Source: Enrichr library Jensen COMPARTMENTS
Set type: proteins located in a subcellular compartment
Resource: http://compartments.jensenlab.org/

Genes (65):
ACAT1, ANTXR2, AP1M2, AP2M1, ASPH, ASZ1, BBS2, BRD3, CAPNS1, CRYZ, CTTNBP2, DECR1, DHX9, DMBX1, EME1, EME2, F2, FES, FHL2, FICD, GNS, HFE, HPN, HTN3, ITGA2,
KDM5D, KIRREL3-AS3, LGR5, MAGEA3, MEA1, MON1A, MSX1, MT-CYB, MUTYH, MXD1, NDUFA1, NDUFS7, NELFCD, NOC2L, PAQR7, PDCL, PGD, PGLS, PHEX, PITPNM3, PMS1, PRPF40A, PRPF40B, PTH1R, SELENOS,
SETD2, SLC3A1, SLC5A5, SLC6A19, SMAD9, SNRNP40, SNRPE, SPAG17, TCEA1, TEAD2, TP63, TRAPPC9, TRIM31, UBR5, ZBTB22
